Organism: Homo sapiens
Source: Harmonizome dataset NURSA Protein-Protein Interactions
Set type: interacting protein
Association: protein-protein associations by co-occurrence of proteins in complexes recovered using IP-MS
Measurement: protein complex by immuno-precipitation followed by mass spectrometry

Genes (6):
H2BC3 RAB5A IRAG2 ARHGEF25 APC2 KCNQ2

Gene list: DIO1
deiodinase, iodothyronine, type I. The protein encoded by this gene is a thiol-requiring propylthiouracil-sensitive oxidoreductase. It activates thyroid hormone by converting the prohormone thyroxine (T4) by outer ring deiodination (ORD) to bioactive 3,3',5-triiodothyronine (T3). It also degrades both hormones by inner ring deiodination (IRD). Alternative splicing results in multiple transcript variants encoding different isoforms. Some, but not all, isoforms contain a selenocysteine (Sec) residue encoded by the UGA codon, which normally signals translation termination. The 3' UTR of Sec-containing genes have a common stem-loop structure, the sec insertion sequence (SECIS), which is necessary for the recognition of UGA as a Sec codon rather than as a stop signal. Additional transcript variants have been described but are not supported by experimental evidence. [provided by RefSeq, Jul 2008] (NCBI Entrez Gene Database, 1733)
Link: http://www.ncbi.nlm.nih.gov/gene/1733
